GO0031065 positive regulation of histone deacetylation
Rattus norvegicus, miEAA, miRWalk GO mature

microRNAs (5):
rno-miR-30c-5p, rno-miR-30e-5p, rno-miR-30d-5p, rno-miR-30a-5p, rno-miR-30b-5p
